Gene set: PMC8099847-428 2020 2971 MOESM2 ESM.docx-0-FGFR3 FGFR3
Species: Homo sapiens
Database: Enrichr library Rummagene kinases
Study: PMC8099847
Set type: gene sets mined from supplementary tables of open-access papers
Resource: https://rummagene.com/

Genes (13):
FGFR4, GNA11, GNA13, GNAI2, GNAQ, GNAS, GNAT2, HRAS, IDH1, IDH2, JAK2, KDR, KEAP1
